positive regulation of mRNA 3'-end processing
Mus musculus, Gene Ontology annotations

Any process that activates or increases the frequency, rate or extent of mRNA 3'-end processing.

Identifier: GO:0031442
Synonyms: up regulation of mRNA 3'-end processing; up-regulation of mRNA 3'-end processing; upregulation of mRNA 3'-end processing
Parent terms: is a regulation of mRNA 3'-end processing; is a positive regulation of mRNA processing
Regulates: positively regulates mRNA 3'-end processing
Aspect: biological process
Evidence codes: IEA electronic annotation; ISO sequence orthology; ISS sequence or structural similarity

Genes annotated directly (5):
- Cdc73 (cell division cycle 73, Paf1/RNA polymerase II complex component): involved in, ISS; IEA; ISO
- Dhx36 (DEAH-box helicase 36): involved in, ISS; IEA; ISO
- Ccnb1 (cyclin B1): involved in, ISO; IEA
- Ncbp2 (nuclear cap binding protein subunit 2): involved in, IEA
- Ncbp1 (nuclear cap binding protein subunit 1): involved in, ISS; IEA; ISO
